# Increased NK Cell Number (MP:0008044)

Organism: Mus musculus
Source: Enrichr library KOMP2 Mouse Phenotypes 2022
Set type: genes associated with a phenotype
Resource: https://www.mousephenotype.org/

Genes (16):
Bahd1, Hdac4, Secisbp2, Nfkbid, Uhrf1, Sik3, Adap1, Galnt18, Xpnpep1, Jmjd6, Rras2, Bach2, Tnfrsf1a, Asb2, Setx, Cd38
